phosphatidylcholine catabolic process
Sus scrofa, Gene Ontology annotations

The chemical reactions and pathways resulting in the breakdown of phosphatidylcholines, any of a class of glycerophospholipids in which the phosphatidyl group is esterified to the hydroxyl group of choline.

Identifier: GO:0034638
Synonyms: phosphatidylcholine breakdown; phosphatidylcholine catabolism; phosphatidylcholine degradation
Parent terms: is a phosphatidylcholine metabolic process; is a glycerophospholipid catabolic process
Aspect: biological process
Evidence codes: IBA biological aspect of ancestor; IEA electronic annotation

Genes annotated directly (1):
- ENPP2 (ectonucleotide pyrophosphatase/phosphodiesterase 2): involved in, IBA; IEA

Genes annotated directly: involved in, IEA (7):
- GDPD3 (glycerophosphodiester phosphodiesterase domain containing 3)
- PLA2G10
- PLA2G15 (phospholipase A2 group XV)
- PLA2G5 (phospholipase A2 group V)
- PLA2G6 (phospholipase A2 group VI)
- PNPLA7 (patatin like phospholipase domain containing 7)
- PNPLA8 (patatin like phospholipase domain containing 8)
